microRNA set: Prion Diseases
Species: Homo sapiens
Database: miEAA, HMDD precursor

microRNAs (9):
hsa-let-7b hsa-let-7i hsa-mir-128-1 hsa-mir-146a hsa-mir-21 hsa-mir-222 hsa-mir-342 hsa-mir-424 hsa-mir-494
